Organism: Bos taurus
Source: Gene Ontology annotations
Aspect: biological process
Evidence codes: IBA biological aspect of ancestor; IEA electronic annotation; ISS sequence or structural similarity

Genes annotated directly (3):
- COQ7 (coenzyme Q7, hydroxylase): involved in, IBA
- EIF6 (eukaryotic translation initiation factor 6): involved in, ISS
- PID1 (phosphotyrosine interaction domain containing 1): involved in, IBA; IEA

Genes annotated directly: involved in, IEA (6):
- BCO2 (beta-carotene oxygenase 2)
- LRRK2 (leucine rich repeat kinase 2)
- STK17A (serine/threonine kinase 17a)
- RIPK1 (receptor interacting serine/threonine kinase 1)
- FOXM1 (forkhead box M1)
- CYP1B1 (cytochrome P450 family 1 subfamily B member 1)

Further genes annotated to more specific terms (44):
UCP1 MYCN THBS1 CLEC7A RHOA ABCD2 CYBA PLIN5 CCN6 PAX2 TLR6 PIKFYVE CDKN1A PRKCD ZC3H12A SYK SIRT2 TGFB1 BRCA1 ALOX5 F2RL1 SNCA HVCN1 PARK7 GRB2
ROMO1 HIF1A MMP3 ITGAM GADD45A ATP7A TFAP2A RIPK3 COXFA4L2 ARG2 SLC25A33 ADGRB1 HDAC6 VIM PDGFRB NOXA1 SPHK2 NFE2L2 DUOXA1

GO term: regulation of reactive oxygen species metabolic process
Any process that modulates the frequency, rate or extent of reactive oxygen species metabolic process.
Identifier: GO:2000377
Synonyms: regulation of reactive oxygen species metabolism; regulation of ROS metabolic process
Parent terms: is a regulation of metabolic process
Regulates: regulates reactive oxygen species metabolic process
Child terms with annotated genes: regulation of hydrogen peroxide metabolic process (4); regulation of superoxide metabolic process (9); regulation of reactive oxygen species biosynthetic process (17); negative regulation of reactive oxygen species metabolic process (13); positive regulation of reactive oxygen species metabolic process (23)
